# macromolecule catabolic process

Organism: Homo sapiens
Source: Harmonizome dataset GO Biological Process Annotations 2015
Set type: biological process

The chemical reactions and pathways resulting in the breakdown of a macromolecule, any molecule of high relative molecular mass, the structure of which essentially comprises the multiple repetition of units derived, actually or conceptually, from molecules of low relative molecular mass. (Gene Ontology, GO_0009057)

Genes (823):
ABCE1, ACE, ACE2, ADAMTS12, ADAMTS9, ADRB1, AGAP3, AGL, AGO1, AGO3, AGO4, AGRN, AIFM1, AKT1, ALKBH1, AMBP, AMFR, ANAPC1, ANAPC10, ANAPC11, ANAPC2, ANAPC4, ANAPC5, ANAPC7, APC,
APEX1, APEX2, APLF, APOB, APOE, APTX, ARIH1, ARRB1, ARRB2, ARSB, ATG7, ATM, ATXN3, ATXN3L, AURKA, AURKB, AXIN1, BAG6, BAP1, BCAN, BECN2, BFAR, BGN, BIRC2, BLM,
BMAL1, BNIP3, BNIP3L, BTRC, BUB1B, BUB3, CACUL1, CAPN1, CASC3, CASP3, CCNB1, CCNF, CCNH, CD44, CDC16, CDC20, CDC23, CDC26, CDC27, CDC34, CDK1, CDK2, CDK5, CDK7, CECR2,
CEMIP, CHEK2, CHFR, CHI3L1, CHI3L2, CHIA, CHID1, CHIT1, CHP1, CIT, CLN3, CLN5, CLN6, CLN8, CLOCK, CNOT1, CNOT10, CNOT11, CNOT12, CNOT2, CNOT3, CNOT4, CNOT6, CNOT6L, CNOT7,
CNOT8, CNOT9, COPS3, CPA2, CPS1, CRBN, CSDE1, CSPG4, CSPG5, CTBS, CTIF, CUL1, CUL2, CUL3, CUL4A, CUL4B, CUL5, CUL7, CUL9, CYCS, CYLD, DAB2IP, DCLRE1A, DCLRE1C, DCN,
DCP1A, DCP1B, DCP2, DCPS, DDB1, DDB2, DDIT3, DDX6, DEDD2, DENND3, DERL1, DERL2, DERL3, DFFA, DFFB, DHX34, DICER1, DIS3, DIS3L, DIS3L2, DNA2, DNAJB9, DNAJC10, DNASE1, DNASE1L1,
DNASE1L2, DNASE1L3, DNASE2, DNASE2B, DROSHA, DTL, DXO, ECPAS, ECRG4, EDC3, EDC4, EDEM1, EDEM3, EIF3E, EIF4A1, EIF4A2, EIF4A3, EIF4B, EIF4E, EIF4G1, ELANE, ELOC, ENC1, ENDOG, ENDOV,
ENPEP, ERCC1, ERCC2, ERCC3, ERCC4, ERCC5, ERCC8, ERI1, ERLIN1, ERLIN2, ERN1, ERN2, ETF1, EXO1, EXO5, EXOG, EXOSC1, EXOSC10, EXOSC2, EXOSC3, EXOSC4, EXOSC5, EXOSC6, EXOSC7, EXOSC8,
EXOSC9, FAF1, FAN1, FBH1, FBXL12, FBXL15, FBXL19, FBXL2, FBXL3, FBXL4, FBXL5, FBXL7, FBXO11, FBXO2, FBXO21, FBXO22, FBXO31, FBXO4, FBXO45, FBXO5, FBXO6, FBXO7, FBXO8, FBXO9, FBXW11,
FBXW4, FBXW5, FBXW7, FBXW9, FEN1, FGF2, FMOD, FOXL2, FOXRED2, FUCA1, FZR1, G6PC1, GAA, GALNS, GEN1, GLB1, GNS, GPC1, GPC2, GPC3, GPC4, GPC5, GPC6, GPRASP1, GSK3A,
GSPT1, GSPT2, GTF2H1, GTF2H3, GTF2H4, GUSB, GYG1, GYG2, H1-0, HDAC6, HECTD3, HERPUD1, HEXA, HEXB, HGSNAT, HMGA2, HMGB1, HMGB2, HMMR, HNRNPD, HPSE, HPSE2, HSP90B1, HSPA5, HSPG2,
HTRA2, HYAL1, HYAL2, HYAL3, HYAL4, IDE, IDS, IDUA, ISG15, ISG20, ITCH, JKAMP, KAT5, KCTD10, KCTD13, KEAP1, KERA, KHSRP, KIF14, KIF16B, KLHL20, KLHL42, KLK4, KPNA1, KPNB1,
LDLR, LGMN, LIG1, LIN28A, LIN28B, LNPEP, LONP1, LRSAM1, LSM1, LSM2, LSM3, LSM4, LSM5, LSM6, LSM7, LUM, LYG1, LYG2, LYPLA1, LYPLAL1, LYVE1, MAD2L1, MAGEC2, MAGOH, MAN1B1,
MANBA, MBD4, MEIOB, MGAM, MGME1, MLH1, MMP20, MMP3, MNAT1, MPG, MRE11, MTA1, MTOR, MTPAP, MUS81, MUTYH, MVB12A, MVB12B, NAGLU, NANOS2, NBAS, NCAN, NCBP1, NCBP2, NDFIP1,
NEDD4, NEDD4L, NEDD8, NEIL1, NEIL2, NEIL3, NEK2, NEU4, NFE2L2, NGLY1, NHLRC1, NME1, NOCT, NPLOC4, NR1D1, NSFL1C, NTHL1, NUB1, NUDT16, OAS2, OGA, OGG1, OGN, OMD, OS9,
OVGP1, P2RX7, PABPC1, PABPC4, PAIP1, PAN2, PAN3, PARN, PATL1, PCBP2, PCNP, PCSK9, PCYOX1, PCYOX1L, PELO, PGLYRP1, PGLYRP2, PGLYRP3, PGLYRP4, PGM1, PGM2, PHKA1, PHKA2, PHKB, PHKG1,
PHKG2, PINK1, PJA1, PLK1, PMAIP1, PML, PNKP, PNPT1, PNRC2, POLD1, POLR2D, POLR2G, POP1, PPP1R8, PPP2CA, PPP2CB, PPP2R1A, PPP2R2A, PPP2R5C, PPT1, PRELP, PRKN, PRPF19, PRSS16, PSMA1,
PSMA2, PSMA3, PSMA4, PSMA5, PSMA6, PSMA7, PSMA8, PSMB1, PSMB10, PSMB11, PSMB2, PSMB3, PSMB4, PSMB5, PSMB6, PSMB7, PSMB8, PSMB9, PSMC1, PSMC2, PSMC3, PSMC4, PSMC5, PSMC6, PSMD1,
PSMD10, PSMD11, PSMD12, PSMD13, PSMD14, PSMD2, PSMD3, PSMD4, PSMD5, PSMD6, PSMD7, PSMD8, PSMD9, PSME1, PSME2, PSME3, PSME4, PSMF1, PTPN23, PTTG1, PYGB, PYGL, PYGM, PYM1, RAB12,
RAB7A, RAD1, RAD23A, RAD23B, RAD50, RAD51C, RAD52, RAD9A, RBBP8, RBCK1, RBM8A, RBX1, RC3H1, RFFL, RHBDD1, RIPK1, RLIM, RNASE2, RNASE3, RNASE6, RNASEH1, RNASEH2A, RNASEH2B, RNASEH2C, RNASET2,
RNF103, RNF111, RNF115, RNF121, RNF126, RNF168, RNF175, RNF187, RNF20, RNF216, RNF34, RNF4, RNF40, RNF41, RNF43, RNF5, RNF6, RNF8, RNH1, RNPS1, RPA1, RPA2, RPA3, RPL10, RPL10A,
RPL11, RPL12, RPL13, RPL13A, RPL14, RPL15, RPL18, RPL18A, RPL19, RPL21, RPL22, RPL23, RPL23A, RPL24, RPL26, RPL26L1, RPL27, RPL27A, RPL28, RPL29, RPL3, RPL30, RPL31, RPL32, RPL34,
RPL35, RPL35A, RPL36, RPL36A, RPL37, RPL37A, RPL38, RPL39, RPL3L, RPL4, RPL41, RPL5, RPL6, RPL7, RPL7A, RPL8, RPL9, RPLP0, RPLP1, RPLP2, RPS10, RPS11, RPS12, RPS13, RPS14,
RPS15, RPS15A, RPS16, RPS17, RPS18, RPS19, RPS2, RPS20, RPS21, RPS23, RPS24, RPS25, RPS27, RPS27A, RPS28, RPS29, RPS3, RPS3A, RPS4X, RPS4Y1, RPS5, RPS6, RPS7, RPS8, RPS9,
RPSA, SDC1, SDC2, SDC3, SDC4, SDF2L1, SEC61B, SEL1L, SELENOS, SETMAR, SGSH, SIAH1, SIAH2, SIAH3, SIRT1, SIRT2, SKP1, SKP2, SLC9A1, SLX4, SMARCAD1, SMG1, SMG5, SMG6, SMG7,
SMG8, SMG9, SMUG1, SMURF1, SMURF2, SNX25, SOCS6, SPACA3, SPATA18, SPO11, SPOP, SPOPL, SQSTM1, STAB2, STT3B, STUB1, SUPV3L1, SYVN1, TATDN1, TATDN2, TATDN3, TBL1X, TBL1XR1, TDG, TENT2,
TENT4B, TGFB1, TGFB1I1, THRAP3, TMEM67, TNFAIP1, TOM1L1, TOPORS, TOR1A, TPP1, TRAF2, TREX1, TREX2, TRIM13, TRIM24, TRIM38, TRIM63, TRIM9, TRPC4AP, TSG101, TTC3, TUT1, TUT4, TUT7, UBA1,
UBA52, UBA6, UBA7, UBAP1, UBB, UBC, UBD, UBE2A, UBE2B, UBE2C, UBE2D1, UBE2D2, UBE2D3, UBE2E1, UBE2G1, UBE2G2, UBE2H, UBE2I, UBE2J1, UBE2J2, UBE2K, UBE2L3, UBE2L6, UBE2N, UBE2R2,
UBE2S, UBE2U, UBE2V2, UBE2W, UBE3A, UBE4A, UBE4B, UBR1, UBR2, UBR3, UBR5, UBXN1, UBXN11, UBXN2A, UBXN2B, UBXN8, UCHL1, UCHL3, UCHL5, UFD1, UHRF2, UNG, UPF1, UPF2, UPF3A,
UPF3B, USE1, USP1, USP10, USP11, USP12, USP13, USP14, USP15, USP16, USP17L1, USP17L10, USP17L11, USP17L12, USP17L13, USP17L17, USP17L18, USP17L19, USP17L2, USP17L20, USP17L21, USP17L22, USP17L3, USP17L4, USP17L5,
USP17L7, USP17L8, USP18, USP19, USP2, USP20, USP21, USP22, USP24, USP25, USP26, USP27X, USP28, USP29, USP3, USP30, USP31, USP32, USP33, USP34, USP35, USP36, USP37, USP38, USP39,
USP4, USP40, USP42, USP43, USP44, USP45, USP46, USP47, USP48, USP49, USP5, USP50, USP51, USP53, USP54, USP6, USP7, USP8, USP9X, USP9Y, VCAN, VCP, VPS28, VPS37A, VPS4A,
VPS4B, WFS1, WNT1, WWP1, WWP2, WWTR1, XBP1, XPA, XPC, XRCC3, XRN1, XRN2, YOD1, ZFP36, ZFP36L1, ZFP36L2, ZHX2, ZMPSTE24, ZNRF1, ZNRF3, ZPR1, ZRANB3, ZSWIM9

Link: http://amigo.geneontology.org/amigo/term/GO:0009057
